# polycythemia vera

Organism: Mus musculus
Source: Alliance of Genome Resources disease annotations
Evidence codes: IEA electronic annotation; TAS traceable author statement

A myeloproliferative neoplasm characterized by erythroid hyperplasia, myeloid leukocytosis, thrombocytosis, and splenomegaly.

Associated genes (11):
- Hfe (homeostatic iron regulator): implicated via orthology, IEA based on HFE (Hsa)
- Gstm6 (glutathione S-transferase, mu 6): implicated via orthology, IEA based on GSTM1 (Hsa)
- Cd36 (CD36 molecule): marker via orthology, IEA based on CD36 (Hsa)
- Bcl2l1 (BCL2-like 1): marker via orthology, IEA based on BCL2L1 (Hsa)
- Gsr (glutathione reductase): marker via orthology, IEA based on GSR (Hsa)
- Gstm3 (glutathione S-transferase, mu 3): implicated via orthology, IEA based on GSTM1 (Hsa)
- Elane (elastase, neutrophil expressed): marker via orthology, IEA based on ELANE (Hsa) | implicated via orthology, IEA based on Elane (Rno)
- Gstm2 (glutathione S-transferase, mu 2): implicated via orthology, IEA based on GSTM1 (Hsa)
- Epor (erythropoietin receptor): marker via orthology, IEA based on EPOR (Hsa)
- Gstm1 (glutathione S-transferase, mu 1): implicated via orthology, IEA based on GSTM1 (Hsa)
- Jak2 (Janus kinase 2): implicated, TAS (Jak2<tm1Mohi>) PMID:22144185; TAS (Jak2<tm1.2Ble>) PMID:20541703; TAS (Jak2<tm1.1Jlvl>) PMID:20472827 | implicated via orthology, IEA based on JAK2 (Hsa)

Identifier: DOID:8997
Synonyms: ACQUIRED POLYCYTHEMIA VERA; chronic erythremia; erythremia; erythremias; Osler-Vaquez disease; Osler-Vaquez syndrome
Parent terms: is a primary polycythemia; is a leukemia; is a myeloproliferative neoplasm
